Organism: Homo sapiens
Source: miEAA, miRTarBase mature

microRNAs (2):
- hsa-miR-335-5p
- hsa-miR-26b-5p

microRNA set: CST2
